gabexate
Homo sapiens, DrugCentral

Targets (11):
- F10 (coagulation factor X): pIC50 5.34; enzyme
- F2 (coagulation factor II, thrombin): pIC50 6.16; enzyme
- HPN (hepsin): pIC50 6.42; enzyme
- KLKB1 (kallikrein B1): pIC50 5.87; enzyme
- PLAT (plasminogen activator, tissue type): pIC50 4.81; enzyme
- PLAU (plasminogen activator, urokinase): pIC50 6.37; enzyme
- PLG (plasminogen): pIC50 5.81; enzyme
- SLC22A2 (solute carrier family 22 member 2): pIC50 6.05; transporter
- SLC47A1 (solute carrier family 47 member 1): pIC50 6.3; transporter
- SLC47A2 (solute carrier family 47 member 2): pIC50 4.97; transporter
- TPSAB1 (tryptase alpha/beta 1): inhibitor; pIC50 8.47; enzyme
